GO term: positive regulation of tyrosine phosphorylation of STAT protein
Species: Gallus gallus
Database: Gene Ontology annotations
Description: Any process that activates or increases the frequency, rate or extent of the introduction of a phosphate group to a tyrosine residue of a STAT (Signal Transducer and Activator of Transcription) protein.
Identifier: GO:0042531
Synonyms: up regulation of tyrosine phosphorylation of STAT protein; up-regulation of tyrosine phosphorylation of STAT protein; upregulation of tyrosine phosphorylation of STAT protein
Parent terms: is a regulation of tyrosine phosphorylation of STAT protein; is a positive regulation of peptidyl-tyrosine phosphorylation
Regulates: positively regulates tyrosine phosphorylation of STAT protein
Aspect: biological process
Evidence codes: ISS sequence or structural similarity

Genes annotated directly (1):
- ARL2BP (ADP ribosylation factor like GTPase 2 binding protein): involved in, ISS
